Organism: Mus musculus
Source: singleCellBase
Tissue: Spinal cord

Markers, PMID 30846445 (1):
Lin28a

Markers, PMID 30846445 (1):
Fabp7

Markers, PMID 30846445 (1):
Sox2

Markers, PMID 30846445 (6):
Hes5 Hes6 Neurod4 Neurog2 Olig2 Sox2

Cell type: Progenitor cells, Spinal cord
Subtypes: Early progenitor cells; Late progenitor cell; Pan-progenitor
Papers: Single cell transcriptomics reveals spatial and temporal dynamics of gene expression in the developing Mouse spinal cord
